Cell type: NA, Colon
Species: Homo sapiens
Database: singleCellBase
Subtypes: Tip-like cell; Stalk-like cell; Comprising goblet-like secretory cells
Papers: Single-Cell Transcriptome Analyses Reveal Endothelial cells Heterogeneity in Tumors and Changes following Antiangiogenic Treatment | Functional Pro-metastatic Heterogeneity Revealed by Spiked-scRNAseq Is Shaped by Cancer Cell Interactions and Restricted by VSIG1
Tissue: Colon

Markers, PMID 29449267 (3):
CLDN5 EDNRB amp3

Markers, PMID 29449267 (2):
TMEM252, ACKR1

Markers, PMID 33176137 (2):
SPINK4, TFF3
